# CDP phosphatase activity

Organism: Bos taurus
Source: Gene Ontology annotations
Aspect: molecular function
Evidence codes: IEA electronic annotation; ISS sequence or structural similarity

Catalysis of the reaction: CDP + H2O = CMP + phosphate.

Genes annotated directly (3):
- ENTPD5 (ectonucleoside triphosphate diphosphohydrolase 5 (inactive)): enables, ISS; IEA
- ENTPD6 (ectonucleoside triphosphate diphosphohydrolase 6): enables, IEA
- ENTPD1 (ectonucleoside triphosphate diphosphohydrolase 1): enables, ISS; IEA

Identifier: GO:0036384
Synonyms: CDPase activity; cytidine diphosphatase activity; cytidine-diphosphatase activity
Parent terms: is a nucleoside diphosphate phosphatase activity
